positive regulation of protein kinase C signaling
Homo sapiens, Gene Ontology annotations

Any process that increases the frequency, rate, or extent of a series of reactions, mediated by the intracellular serine/threonine kinase protein kinase C, which occurs as a result of a single trigger reaction or compound.

Identifier: GO:0090037
Synonyms: positive regulation of protein kinase C signalling cascade
Parent terms: is a regulation of protein kinase C signaling; is a positive regulation of intracellular signal transduction
Regulates: positively regulates protein kinase C signaling
Aspect: biological process
Evidence codes: IDA direct assay; IMP mutant phenotype

Genes annotated directly (3):
- CD40 (CD40 molecule): involved in, IMP PMID:21410936
- DGKQ (diacylglycerol kinase theta): involved in, IDA (part of epidermal growth factor receptor signaling pathway) PMID:22732145
- EGFR (epidermal growth factor receptor): involved in, IDA (positively regulates protein localization to plasma membrane; part of epidermal growth factor receptor signaling pathway) PMID:22732145
